# ZNF17 human tf ARCHS4 coexpression

Organism: Homo sapiens
Source: Enrichr library ARCHS4 TFs Coexp
Set type: genes whose expression correlates most with the named gene across public RNA-seq samples
Resource: http://amp.pharm.mssm.edu/archs4

Genes (299):
AASDHPPT ABHD18 AC003002.6 AC007041.2 AC010878.3 AC159540.14 ACP6 AF196972.4 AFTPH AGBL3 AIG1 AK2P2 ALG1L1P ALG6 ANKRD20A19P AP000641.1 ARFIP1 ARHGAP19-SLIT1 ARID4A ARK2N ARL1 ASB7 ASNSD1 ATG12 ATP6V1A
ATP8A2P3 AURKAP1 BCL10 BCLAF1 BEST3 BMP2K BMPR1A BMS1P4 BNIP2 BRAFP1 BTBD10P2 BTF3L4 CAPZA1 CASC3 CCDC126 CD300LD CDC42BPA CFAP418 CH17-258A22.4 CHUK CICP22 CLDN12 CLEC3A CMC1 CMTR2
CNOT10 CRHR2 CSNK1A1 CSNK1G1 CSTF1 CTB-16J4.1 CTC-512J14.5 CTC-554D6.1 CTD-3006G17.2 CWC25 CYRIB DCAF16 DCUN1D1 DNTTIP2 DPH3 DPP10 DTWD1 EBLN2 EIF1AD ELOA ELOVL6 ENPP7P1 EXTL2 EZR FAM117B
FASTKD3 FBXL3 FBXO3 FCF1P5 FCF1P7 FSD1L GABPA GAD1 GDPD1 GK GPRASP3 GSTA4 GTPBP8 GUF1 HCN3 HFM1 HTRA4 IFNA20P IL19 IL20RA ILDR1 INTS2 KBTBD3 KCNC4 KIAA0232
KNOP1P2 KNSTRN KRT18P14 KRT72 LAMTOR3P2 LDHAL6CP LECT2 LRFN5 LRRC1 LTV1 MAK MGP MIEN1 MLLT10P1 MLLT11 MMEL1 MORF4L2 MROH3P MRPS18A MRPS21P3 MSANTD4 MSL2 MTERF2 MTFR2 MTRR
MYEF2 MYNN MYSM1 NAA25 NCK1 NDUFA9 NFKBIZ NGLY1 NLN NUP43 OR52N2 OR6W1P OTUD6B PA2G4P2 PAIP1 PAK1IP1 PARD6B PCMT1 PDCD4 PDE1A PDIK1L PDS5B PER2 PGGT1B PIGHP1
PJVK PLEKHA5 PNPT1P1 POGLUT1 POLE3 POU2F3 PPFIBP2 PPP1CB PPP1R14C PPP1R1B PRPF38A PRPF39 PSMB3 PSMD8P1 PTBP2 PXK PYY2 RAB11A RAB18 RAB3D RBBP5 RCHY1 REEP5 RFK RFX2
RGPD6 RHOT1 RICTOR RNF135 RNF141 RNF6 RP1-128M12.3 RP1-39G22.4 RP11-111F5.5 RP11-116B19.2 RP11-1259L22.2 RP11-15E18.5 RP11-17M15.2 RP11-212F11.1 RP11-22C11.1 RP11-252A24.2 RP11-305O4.2 RP11-359H18.2 RP11-401E5.2 RP11-475E11.2 RP11-480I12.2 RP11-490K7.4 RP11-500M8.7 RP11-569A2.2 RP11-5A11.2
RP11-656G20.1 RP11-74D7.1 RP11-91P24.1 RP11-96J15.2 RP11-98J23.2 RP3-425P12.4 RP4-595K12.2 RP4-758J24.4 RPL10AP5 RPL12P29 RPL23 RPL35AP23 RPL7AP6 RPS23P10 RRN3P1 RUNDC1 SAR1A SCOC SENP1 SEPTIN7P8 SFR1 SHLD2 SHOC2 SLC16A14 SLC2A5
SLC30A4 SLC35A5 SLC35D4 SLC39A11 SLC6A20 SMAD2 SPMIP11 SPTLC1 SRP9 SRSF11 SRSF9P1 SULT1E1 TBL1XR1 TC2N TCF4 TEX13D THAP5 TIGD5 TMBIM4 TMEM150A TMEM161BP1 TMEM209 TMEM268 TMEM33 TNFSF10
TNPO1P1 TOR1AIP2 TPT1P2 TPTE2P2 TRAPPC13 TRIM35 TRIM51 TRPA1 TRPM7 TRPS1 TSC22D2 TSLIG3B TUBE1 TXLNG TXNL1 UBE4A UBR2 USF1P1 USP40 VEGFD VLDLR VPS13B VPS52 VSIG10 WDR12
WEE1 WRN WTAP WWP1P1 YWHAEP7 ZBTB37 ZBTB43 ZBTB44 ZFX ZMAT5 ZNF101P2 ZNF195 ZNF200 ZNF354A ZNF394 ZNF451 ZNF460 ZNF525 ZNF586 ZNF597 ZNF630 ZNF77 ZNF823 ZNF833P
